Organism: Mus musculus
Source: TFLink, small- and large-scale evidence (part 3 of 3)

Targets, continued:
Nudcd1, Nprl2, Hsdl1, Rabepk, Atp8a1, Isg20, Insl6, Mri1, Atp2c2, Syce2, Dscam, Nsmce1, Prss50, Pard3b, Grem1, Xkr8, Tmem145, Abcd3, Tmem171, Tmem201, Tmem14a, Arpp19, Shroom3, Cdc16, Alg10,
Mdc1, Itpa, Ica1l, Uba52, Pierce2, Adamtsl3, Dolpp1, Ctc1, Tns3, Atp6v1a, Mettl5, Ehmt2, Birc6, Ptges2, Tmem268, Lmx1a, Gm43552, Evpl, Abhd4, Depdc1b, Parp8, Hmces, Ak9, Pdxp, Chmp3,
Slc47a1, Mrpl52, H60b, Rnf113a1, Lrrc8d, Aig1, Adgra1, Cacna2d2, Macroh2a1, Nde1, Agbl2, Ppp1r9b, Ankrd37, Gm20537, 9030612E09Rik, Sema6a, Rnf32, Auh, Upf3a, Prob1, Xylt1, Tifa, Atp10d, Thoc1, Retsat,
Gatad2a, Dll3, Pitpnm2, Sult5a1, Adam19, Srgap2, Susd4, Snai2, Tmem165, Ccdc160, Fbxo21, Wrn, Mier1, Ints3, Agap3, Alg8, Spata17, Bbs2, Stx6, Phf21b, Mesd, Cmtm6, Tbk1, Sec11a, Rnf115,
Gatm, Ss18, Chrna4, Ano7, Mmrn2, Eml2, Arpc3, Nol3, Ntrk1, Spink10, Plk2, Pigw, Zfp94, Dhdh, Nf1, Sgms1, Ap3s1, Tmem87b, Taf1c, Thoc2l, Fbxw17, Fbxo41, Ddx6, Sh3bp5l, Rfx1,
Cyp1b1, Cep120, Uckl1, Wdr18, Cmpk2, 4930544D05Rik, Timm22, Cog4, Gamt, Trnau1ap, Fam171b, Fbxo24, Prdm10, Fam114a1, Cox6c, Tex9, Tedc2, Cd99l2, Pla2g2c, Robo2, Dhrs1, Lrrc20, Gla, Ep400, Gmds,
Rptor, Eif1, Gli1, Sel1l, Fa2h, Fbxw5, Ilrun, Crem, Hoxa5, Ankmy2, Trpc6, Kdm1b, Slc2a6, Ncoa5, Rasgrf1, Slc23a4, Dab2ip, Lonp1, Trim47, Dnajc27, Zfp426, Pard6a, Polr3b, Islr2, Cenpa,
Rarg, Fyttd1, Mn1, Rbmx, Rps27, Smc3, Zkscan8, Actr3b, Espl1, Tgfbr1, Gm5475, Homer3, Erfe, Pde8b, Pacrgl, Psma8, Acad12, Dmac2, Cenpt, Tars2, Ap4e1, Zfp219, Abhd15, Twf1, Tmem121,
Cdipt, Trp53rka, Lrrc28, Pdpk1, Ect2l, Smg7, Unc119, Pold2, Kntc1, Amer1, Parp2, Dnajc5, Tnpo2, Ppp2r5b, Bub1, Prkaa2, Sppl3, Csrp2, Doc2a, Ccdc167, Zc3hav1, Ywhah, Ttc4, Ndufs2, Pdia4,
Zfp362, Esd, Atxn7l3b, Kyat3, Tpm2, Zfp523, Trip11, Dusp22, Abcc6, Cth, Fggy, Kazald1, H2ac7, Suox, Ero1a, Cep192, Dhx32, Exosc9, Fstl5, Ube2l6, Tpbg, Ddx11, Prcd, Rps29, Septin9,
Cyp39a1, Irx6, Opa3, Zfp12, Cyth3, Fmnl1, Runx2, Rasgef1a, Zfp784, Smarca5, Fbxl2, Odad4, Csnk2b, Kcnj11, Neurl4, Acads, S100a10, Dpp3, Galk2, Sh3glb2, Snrk, Slc35a4, Saxo2, Gpc3, Zfp236,
Ubc, Rnf44, Ufsp1, Reep2, Kif2a, Marchf6, Ebag9, Ube2q2, Cks2, Acy1, Crtc1, Msrb2, Nek8, Vwa2, Psmd4, Rfesd, Mkrn2, Jmjd8, Zfp276, Zbtb7a, Nuf2, Babam2, Khnyn, Zfp664, Trp53i11,
Azi2, Sh2b1, Tmem144, Clstn2, Tnpo1, Gpc5, Lhx4, Ercc2, Dynlrb1, Pxk, Reps1, Jmjd4, Abhd11, Srd5a1, Gm10762, Fkbp6, Vipas39, Stpg2, Tigar, Fut8, Ap2a1, Clvs2, 1700001O22Rik, Prpf3, Slc9a3,
Fundc1, Ctdspl, Urgcp, Vav2, Pspc1, Cacna2d4, Tlnrd1, Pax3, Sf3b1, Kif3a, Evi5l, Xab2, Ice1, Mgat3, Adcy3, Pkn1, Atf6, Fam227b, Smarcc2, Gm29427, Cd248, Ttll11, Trio, Dhx35, Pafah1b3,
Pum2, Vkorc1l1, Opa1, Septin5, Zic3, Klhl2, Cyp2r1, Ccdc122, Ctnnb1, Cacng8, Phlpp1, Brd2, Kif21b, Lrp11, Dock8, Hmg20b, Setd5, Stip1, Phtf2, Wipf3, Lonp2, Mtarc1, Neurog3, Pik3r3, Rap1gds1,
Marchf8, Flna, Ugt8a, Edar, Ppp1r14a, Acbd4, Bbs10, Supt3, Srrm2, Tmem164, Plin2, Polr2j, Adamtsl2, Mdga1, Selenow, Ywhab, Sgms2, Plaat5, Fbxl16, Map3k11, Ric8a, Pcsk2, R3hdm2, Cops8, Nup54,
Dennd5a, Sec24d, Ptprn2, Trappc12, Man2a2, Cpe, Slc39a8, Fam78a, Atf7ip, Amer3, Map4k1, Proser2, Gfpt1, Ska3, Prxl2a, Cyp20a1, Kcnb2, Tmem59, Scube2, Ilf2, BC034090, Ehd1, Brca1, Spata2, Smarca4,
Lmf1, Vps29, Slc29a1, Ociad1, Hpcal1, Anxa11, Plcl2, Rec114, Tti1, Rac3, Ap5m1, Paf1, Ppp2r1b, Inpp5f, Tmem94, Mrpl42, Nags, Sgk1, Atp2a2, Niban1, Dnajc24, Sec22a, Rfx4, Ufm1, Kiz,
Fbxo11, Vdac1, Nsun4, Tle6, Bin2, Mecp2, Il13ra1, Tst, Carinh, Steap4, Ube2b, Bap1, Hspa12b, Ptpn3, Spc25, Ggact, Adrm1, Zrsr2, Copa, D930020B18Rik, Usp8, Mtfp1, Igsf8, Ipo13, Rab20,
Fchsd2, Bcar3, Gk5, Bmf, Srsf10, Prmt9, Ung, Itga11, Naa60, Zc3h13, Fn1, Abr, Dpep3, Marchf2, Myo18a, Mrps10, Mnx1, Fgfr2, Egr3, Scaf11, Exoc2, Fbxl3, Phf19, Ncaph, Stk26,
Bmp8a, Prdm15, Trpv4, Mxi1, Xrcc4, Gabra1, Adam12, Cdr2, Nedd8, Cartpt, Dmxl2, Yae1d1, Slc2a4, Tcaf1, Sidt2, Lmbrd1, Rtn4ip1, Eif3j2, Dnai4, Fn3k, Ndufb3, Itgb4, Fam89a, Slc6a3, Chst9,
Tbx2, Micu1, Rfc5, Klf7, Slc7a7, Tle5, Gne, Camkmt, Ppp1r26, Preb, Myo15a, Arhgef10l, Eid2, Egln1, Magi1, Plekhm3, Mgat4b, Tcf19, Ascl4, Kcnj2, Ccdc162, Pam, Pkp3, Zfp709, Rbm48,
Dbp, Aar2, Baiap2l2, Ccdc148, Stk33, Cep112, Lama5, Sh3gl1, Ctdp1, Hdac1, Zbtb9, Dhx38, Krr1, Zfp60, Denr, Zfp563, Gm10306, Mtnap1, Spop, Aifm1, Gipc3, Coro7, Kat2a, Ppp2cb, Pip4p1,
Nr1h3, Celf3, Map7, Dyrk3, Mrps33, Api5, Crcp, Iah1, Cog8, Tent4b, Clcn2, Bicdl1, Cetn4, Mtbp, Cds1, Skic3, Bag1, Ccs, Sf3b3, Mamld1, Prrt1b, Tmem150a, Fbxo3, Lamtor4, Rbm5,
Trp53, Sptssa, Mapk14, Sigmar1, Atp5mc1, Ccdc13, Lpl, Ulk2, Bcl9l, Nr2f1, Gltp, Npffr1, Morc4, Myo1c, Phc2, Grb14, Fndc11, Dpcd, Iqgap2, Hat1, Rps4x, Zfp420, Pabpn1, Slc16a6, Fam167a,
Cptp, Ccdc22, Pex16, Faap24, Gm37988, Spryd3, Taf11, Pfas, H2ac11, Zkscan2, Casc3, Cacfd1, Nfil3, Dph5, Iqsec2, Rhbdd3, Nckap5, Rusc2, Siah1b, Ramp2, Sgo2b, Mxd3, Bst2, Ctps1, Lsm14b,
Ccdc158, Lefty2, Il1r1, Odf2l, Gm11168, Igf2bp2, Cog2, Fbxo27, Dcph1, Wdr44, Smg6, Cluh, Cbln3, Yif1a, Hoxc4, Dmap1, Vps37c, Tesmin, Dnai1, Nsun7, Vpreb1a, Pla2g12a, Cdan1, Nt5c3, Stil,
Tubb5, Bloc1s6, Col8a2, Ranbp6, Sirt6, Snrpd2, Cdc26, Med4, Ctps2, Bsdc1, Vps33a, Stk40, Psmd12, Efnb3, Pdk2, Ddhd1, Ankrd29, Col6a2, Rpgr, Sfr1, Trim65, Ccdc43, Strada, Rps12, Cdk9,
Serp2, Usp25, R3hdm4, Gpr176, Eif2a, Cep162, Spa17, Pkig, Pias3, Fat1, Tyw5, Pot1a, Psmc3ip, Mob1a, Glb1l, Atp7a, Ndufa5, Prdm9, Dynll1, Slc6a2, Setd6, Gcc1, Ccdc136, Crym, Ctsd,
Pop7, Mtnr1a, Lclat1, Adsl, Elmod1, Borcs8, Prdm11, Cnep1r1, Vps16, Pmpca, Cped1, Akirin2, Trip4, Cby1, Zfp959, Klhl35, Spef1l, Coq10b, Thbs1, Pttg1, Ksr2, Hmcn2, Nup188, Lgals1, 4930503L19Rik,
Tmem217, Rere, Cacna1h, Atp5if1, Nat9, Slc44a2, Atg9a, Slc35g2, Axdnd1, Abca5, Ufl1, Klf15, 2810021J22Rik, Ddx49, Commd5, Hipk1, Dclk2, Gnpat, Setd2, Kdm4d, Ank1, 8030441M13Rik, Pus7, Zfp667, Snrpa,
Fbxl12, Agpat4, Cfap221, Wwp1, Ik, Oser1, Mta3, Hacd2, Rell1, Stard3nl, Art5, Arl5c, Nle1, Bms1, Hpcal4, Cryzl1, Rab3il1, Kctd21, Kcnip4, Vegfb, Prkar1a, Dach2, Ift81, Snx15, P4htm,
Cdkn2a, Pdha1, Pimreg, Znrf3, Acot13, Mrps24, Haus4, Pcif1, Ap1ar, Helb, Lrp2, Lbhd1, Slc39a14, Lrsam1, Lyrm9, Dpp4, Tbc1d13, Pmm2, Dtymk, Slc7a2, Htr1b, Prmt5, Stac, Ago3, Dyrk1b,
Lrrtm1, Lbr, Idh1, Plin4, 9430015G10Rik, Bud23, Ssc4d, Wdr13, Rnaseh2b, Nsg2, Tdp2, Dhrs13, Xntrpc, Eef1akmt3, Eif4a1, Tsnax, Cwc15, Lefty1, Serpinh1, Mocos, Sdcbp, Ripk4, Dnmt3l, Rnaseh2c, Zfp820,
Tmem79, Dnajc17, Frg2f1, Kalrn, Ids, Ndufs7, Mbtd1, Mrpl48, Harbi1, Oga, Zgpat, Ndufb2, Etfa, Cox6a1, Lztr1, Sema4d, Gck, B4galnt2, Ripk1, Etv4, Lag3, Cfap57, Fam133b, Cfap53, Rai1,
Synm, Gm28778, Map3k7, Rassf5, Utp3, Cap1, Mogat1, Syngr4, Ppp4r3a, Map2, Ech1, Frs2, Tmcc3, Zfp597, Pdgfd, Tcirg1, Ccdc137, Calcoco2, Rnpc3, Tigd3, Gga3, Nphs2, Rspo3, Acox3, Pls1,
Map3k8, Gm20390, Gpaa1, Smarcd1, Tmed8, Dusp12, Castor2, Chka, Ccdc106, Disp1, Pik3ip1, Parl, Atp9a, Get1, Czib, Shisa5, Apbb2, Synj2, Nhlrc2, Wnt2, Acadm, Ccdc63, Ulk1, Pop5, Tbc1d10a,
Idh3g, Thoc7, Cd164, Sphk2, Tnfaip8l1, Ptma, Sf3b4, Erc1, Trim45, Pik3r5, Cutc, Nrbf2, Ndufa11, Spag16, Nt5dc1, Mrpl15, Oard1, Tulp2, Tafa4, Afdn, Brdt, Dap, Gsto1, Scp2, Gm19426,
Tent4a, Camk1, Mid1ip1, Mpp3, Ankrd52, Alkbh4, Adhfe1, Tmem154, Stk10, Zfp182, Dctd, Supt4a, Gm5134, Zdhhc20, Tstd1, Thyn1, Ticrr, Anks1, Tnfrsf13c, Per1, Hsp90ab1, Glp1r, Hnrnpa0, Gipc1, Ncbp2,
Pigv, Rhebl1, Mki67, P4ha1, Enpp1, Fdft1, Coro6, Thra, Fgf20, Pwwp3a, Pacsin1, Gm3667, Slain2, Mfsd2a, Cyth1, Vps9d1, Dmtn, Def8, Smim33, Zfp36, Trim3, Wdr70, Zfp286, Podn, Snrpb2,
Nup210l, Pyroxd1, Mitd1, Amz2, Cib1, Zfand5, Foxo3, Ppp1r3f, Trh, Vps13c, Flt1, Nipa2, Cuedc1, Mef2d, Tmem167b, Zfp804b, Ldha, Dtnb, Abhd18, Adi1, Arpc5, Arfrp1, Cfap74, Ppl, Kdg4,
Srcap, Cfap54, Usp29, Tnk2, Srebf1, Bphl, Prrg3, Ccdc150, Sec11c, Rnaseh1, Fry, Grk3, Pde4a, Psd2, Apcdd1, Trappc6b, Brwd1, Hexd, Ints1, Exo5, Larp1, Lrch2, L2hgdh, Capza1, Macrod2,
Nnat, Rsph3b, Gpam, Gm21992, Rps19bp1, Trpm5, Igfbp2, Ido1, Bspry, Galns, Pdgfc, Cpxm1, Ubb, Cdkn2aip, Cct8, Rhbg, Mideas, Cfap36, Cep20, Nabp2, Samhd1, Cip2a, Anks6, Gosr2, Snca,
Kars1, Scrn3, Adgrv1, Ccdc138, Ap1s3, Seh1l, Ptprz1, Taf7, Arpc2, Fgr, Tmtc1, Notum, Snapc5, Yipf2, Psme2, Fhad1, Copg1, Fbln7, Txndc5, Pnkd, Pkp2, Asxl3, Inpp5a, Psenen, Coro1b,
Mdk, Rnf212, Zc3h12b, Arvcf, Tmem185b, Rnf145, Haspin, Tas1r1, Rnf123, Atxn7l1, Coil, Agpat3, Pbk, Golga1, Ripply3, Eif4e2, Set, Cdnf, Nadk, Eci2, Pnck, Yy1, Ripor3, Nrip2, Ecel1,
Tradd, Tab2, Acsf2, Plekhg4, Syp, Rps9, Ndrg3, Cpeb3, Agbl5, Slc25a48, Use1, Capn5, Hnrnpul1, Slc39a13, Naa35, Nr2e1, Capn15, Wars2, Zbtb7b, Med12, Crb3, Uggt1, Ripor2, Tmem234, Dixdc1,
Mdfic, Naxd, Wnt7b, Mcfd2, Gm10549, Fbxl14, Asic2, Piezo1, Pogz, Kirrel3, Cyb5r3, Zap70, Sema4c, Ppp3cc, Ncoa1, Nr1d1, Fbf1, Cstf2, Arid5a, Nr2f2, Dpp10, Slc25a24, Fbxw11, Spice1, Tenm4,
CN725425, Kif9, Ccdc88c, Casp2, Man2b2, Pitpnm1, Sympk, Plau, Lage3, Rpl7a, Tex261, B4galt7, Pgpep1, Trp53i13, Cpne9, Tacc1, Dlk1, Rpp30, Arfgef1, Jmjd6, Prdm16, Gm10644, Fut9, Prss32, Eef1akmt4,
Lyrm4, Add3, Eif2ak4, Prr16, Gmppb, Kifc1, Plekhf2, Prr29, Cpne2, Nme2, Trappc8, Lyset, Ebna1bp2, Rapgefl1, Hhip, Auts2, Xrcc1, Pde4dip, Lsm12, Slbp, Mex3d, Tmem150c, Pdcl, Vamp5, Gsn,
Zfp568, Rasa4, Filip1, Echdc3, Tmem132a, Chn1, Vti1a, Slc35f6, Rbck1, Cacna1e, Tspan14, Map1a, Usp4, Zfp367, Acacb, Socs6, Dhdds, Dtnbp1, Smc6, Cyb5d2, Pdia6, Pdlim4, St8sia6, Tsc22d3, Dnai7,
Prpsap2, Ahnak, Wdr1, Dnajc3, Raly, Bsx, Msn, Ndc1, G6pc3, Rps6ka1, Stkld1, Phykpl, Cmtr1, Smtnl2, Acot11, Gmfg, Eif6, Ak4, Sec14l2, Itpk1, Zfp62, Mrps2, Esrrg, Guf1, Shc4,
Mapk8ip3, Slc25a28, Hycc2, Pax7, Copb2, Fgf22, Camk2n2, Tssk6, Stau2, Hdgf, Sbno1, Prn, Nadsyn1, Mamdc4, 1810049J17Rik, Resf1, Lrrc41, Tfe3, Mapt, Sipa1l1, Rap1gap2, Mettl8, Peds1, Vasp, B4galt4,
Myh11, Fpgs, Celf6, Galnt10, Amn1, Ptch2, Chpt1, Herc2, Trappc1, Gng13, Pced1a, Hspbap1, Acad10, Lrrc74b, Unc13a, Plgrkt, Tpx2, Dcaf13, Cish, Akain1, Abitram, Ampd2, Plagl1, Slc6a21, Spred3,
Ube2k, Fis1, Kifc3, Prodh, Utp4, Apba1, Fem1a, Tmem191, Pak4, Ttc14, Rtf2, Pfdn2, Ccdc97, Gprc5c, Dnajc6, Tirap, Uqcc2, Rin3, Ddit4, Sec14l1, Kcnt2, Fads3, Zc3hc1, Coprs, Zmym4,
Rad52, Uso1, Sez6l2, Cd83, Tcn2, Gabrb1, Rpl7, Lzic, Adprs, Ttc41, Rerg, Fbxl18, Myo5a, Itgbl1, Mrps21, Asb7, Armc7, Pomt2, Mkks, Fsd1, Polr2m, Tnfsf12, Bmpr1a, Htr6, Cdk5,
Atrn, Cited1, Clcn7, Calb1, Thsd1, Lrrk2, Sash1, Memo1, Ttbk2, 1810024B03Rik, Chtf18, Nphp3, Asns, Spata20, Itga3, Cep89, Prrc2b, Apobec1, Psen2, Pkn2, Spink2, Maea, Srp14, Zswim9, Ppp1r36,
Grp, Fam174c, Tox, Dennd6b, Ash1l, Cd34, Cdcp1, Jarid2, Psme4, Efl1, Hes7, Ppp1r15a, Hgsnat, Zkscan17, Rpl27a, Eif2b3, Fermt2, Lztfl1, Tbc1d10b, Lrrc46, Sox8, Trpv2, Epm2aip1, Cox7a1, Glmn,
Fbln2, Mmut, Drc10, Adcy9, Sugct, Fkbp1b, Sgf29, Chchd5, Top2a, Unc5c, Lgals4, Fbxl8, Bet1l, 4931422A03Rik, Kpna6, Dcdc2b, Chst10, Mov10, Slc39a3, Mink1, Zfp948, Gsg1l2, Efcab14, Nbr1, Matn3,
Sema5b, Plaur, Zfpl1, L3mbtl3, Gdap1, Gm3625, Ccser2, Fzd6, Npr2, Gm49486, Batf3, Slc38a12, Eif2b4, Ncoa2, Gon7, Egr4, Ddx27, Uxt, Rex1bd, Efcc1, Cbx5, Larp4b, Ninj1, Kcng2, Tor1b,
Dusp7, Phactr2, Zfp942, Hemk2, Tppp, Nkx1-2, Erg28, Hddc2, Yap1, Igf1, Fbxo17, Wnt6, Cfap52, Septin3, Gorasp2, Atic, Adam32, Rnf38, Slc35d1, Prkaca, Asl, Coasy, Ifnar2, Cnpy1, Nr2f6,
Plscr1, Casp7, Cntrl, Neil2, Dsel, Sh3glb1, Glis2, Cemip, Svop, Aida, Atp2a3, Izumo2, Atg10, Uqcc1, Dctn4, Ankrd13b, Zc3h4, Ube2a, Meiob, Cox16, Dnajb3, Uggt2, Ndufa9, Rhoa, Vax1,
Rpl24, Marchf7, Mterf4, Tagln, Zfp128, Taf5l, Amdhd1, Rara, Kansl1, Cnih2, Kbtbd4, Cdk2ap1, Hltf, Mcc, Taf4, Adgrg6, Ablim2, Shc3, Tmem222, Galk1, Septin1, 2010315B03Rik, Slc39a9, Dnaaf19, Sprn,
Ypel1, Bcl11b, Baiap3, Serf1, Uap1l1, Zbtb47, Tbc1d24, Wfs1, Hsd17b4, Wfikkn2, Bhlhe41, Rgs9, Fnip2, Pip5k1b, Cmc4, Sirpa, D130043K22Rik, Prrt2, Heatr5b, Bicd2, Pcbp4, Csnk1g2, Myorg, Suds3, Sgcd,
Haus1, Pex5, 2410137M14Rik, Slc6a9, Qrfprl, Meis2, Setd1b, Wls, Eif3g, Atp6v0c, Sumf2, Faf2, Tomm40, Galnt4, Rac2, Slc35e1, Armc2, Psip1, Fam13c, Slc35e3, Ptpra, Gmcl1, Spata3, Cnksr1, Plcb4,
Hrk, Nsg1, Rxylt1, Aldh1a3, Cidea, Pcyox1, Asf1b, Gstcd, Khdrbs1, Gabra2, Rcbtb1, Cyb561a3, Znrf1, Il17rb, Cgref1, Zfp661, Sugt1, Mars1, Noc2l, Syndig1l, Gtpbp2, Aloxe3, Phf21a, Zfp414, Lemd1,
Rab13, Mtrf1l, Rfxank, Megf9, Gucy1a2, Etfbkmt, Med29, Mrpl58, Fam241b, Ccdc73, Heyl, Sez6, Gabpb2, Slc35a1, Pbdc1, Gzf1, Fcor, Htr4, Dnajc8, Gm42878, Smurf2, Eml3, Slc37a2, Ntaq1, Arrdc3,
Taf12, Tbc1d32, Tubgcp3, Ark2c, Naa50, Usp30, Cpsf7, Pnpo, Slc12a2, Csrnp2, Wdfy1, Lekr1, Afg2a, Tsga10, Rnmt, Fam98a, Ca11, Plxdc1, Ift22, Trp53bp1, Akt1s1, Zfp946, Gpr108, Gdnf, Nrip3,
Cdk18, Micall2, Ube2s, Rab4b, Rfx3, Mgmt, Rbm47, Ncoa7, C8g, Cys1, Nlrx1, Bbs9, Ppfia4, Gtf2i, Pomp, Zfp526, Acaa1a, Sema6d, Prrt3, Slc25a35, Trp53inp1, Mrpl33, Dnah7a, Gpc1, Pcdh18,
Fnbp1l, Pltp, Dut, Etfb, Irf7, Ccne2, Rpusd1, Esam, Cand1, Ankrd6, Oxnad1, Ssbp4, Rnf17, Eif1a, Ogfod2, Prss35, Dnmt1, Pdlim2, Pex12, Ehmt1, Rbfa, Cdh4, Ocel1, Gm16181, Bag5,
Gcn1, Zfp882, Gnb4, Dnaja4, Eif5b, Pabir2, Acss1, Gpr75, Bbof1, 2310009B15Rik, Ccl27a, Mmadhc, Ppp1ca, Brd7, Ercc8, Slc25a16, 6430550D23Rik, Piwil2, Ptcd2, Lig4, Tcea3, Fam193a, Jazf1, Tgfbi, Vps26c,
Nos1ap, Mgat4a, Nop16, Myl6b, Slc39a1, Prdm1, Wnk4, Gpr107, Vangl2, Nnt, Mgat1, Slx1b, Nudcd2, Sack1e, Twf2, Hipk2, B4galt2, Tmem215, Snap29, Stxbp6, Clcf1, Nhlrc1, Drgx, Apaf1, Zfp771,
Tma7, Nme3, Ube2ql1, Tor3a, Cyhr1, Ndufs3, Dync2i1, Rpp21, Nxpe3, Timm44, Pxmp2, Draxin, Btbd8, Nrxn2, Tmem38b, Cacnb3, Rad9b, Ctnna1, Col12a1, Ikzf5, Rabggtb, Ca5a, Ube2j2, Lgr6, Ier3ip1,
Actr3, Sh3rf1, Uchl1, Iba57, Zfp974, Enkd1, Myh7b, M1ap, Glcci1, Dmwd, Dmc1, Ebf4, Nup37, Pbx2, Zfp536, Ncor2, Ap4b1, Mrps23, Git1, Tcfl5, Hrh1, Mier3, Spata18, Acyp1, Hddc3,
Ankrd16, Mroh5, Samd4, Bcas2, Ubl3, Gnaz, Plekha3, Tm4sf5, Rnf215, Cd55, Ephb4, 1700064H15Rik, Coq2, Pced1b, Mcph1, Enah, Slc25a27, Rora, Pacs2, Dbndd2, Rasl11b, Kif17, Snupn, Rit1, Rbm12b2,
Pdss1, D3Ertd751e, Tal2, Avl9, Zfp763, Dkc1, Galnt9, Cops9, Pole, Gm27029, Sorcs1, Dzip1l, Zfp871, Klc3, Snrnp70, Mal, Zc3h12a, Layn, Rnf10, Nrros, Golga5, Cep152, Mettl26, Prss36, Myo3a,
Zbed6, Actr8, Ppp1r7, Rbm26, Mindy3, Dusp10, Rmdn3, Necap2, Tmem167, Ptpn6, Bcl7c, Ndufa1, Larp4, Oxa1l, Fv1, Adgre5, Prtn3, Srrt, Ccdc47, Vsir, Tmem170, Flvcr1, Slc7a8, Mims1, Rarb,
Ndufaf7, Wdr91, Amotl2, Gchfr, Mrpl21, Cacna1g, Gprasp3, Mrtfb, Lhx1, Sphk1, Plec, Pcdh1, Snx21, Sephs1, Haghl, Dpagt1, Pheta2, 1700020L13Rik, Adamts14, Ece2, Arhgap31, Rad23a, Vav1, Nfkbil1, Gjc1,
Irf8, Tpm3, Nsa2, Zfp142, Smpd1, Calcr, Hyou1, Znhit3, Bbs7, Sar1b, Slc27a6, Pgap4, Fam131a, Taf7l2, Rps15a, Klhdc10, Fam222b, Nos1, Trf, H2ac4, Sec13, Tmem123, Noc3l, Rac1, Chchd7,
Glipr2, Bdp1, Ypel3, Cabp1, Pld6, Zfp395, Sdad1, Mettl27, Acot8, Tead3, Kdm4a, Aars1, Ppil3, Ostc, Gnao1, Slc30a2, Pgam5, Med19, Dagla, St6gal2, Itpripl1, Egr2, Il17c, Ppme1, Rab40b,
Mcrip1, Npy, Focad, Diras1, Iars1, Fance, Adam23, Zscan20, Ggt7, Bhlha15, Gpbp1, Diaph1, Akap13, Bola2, Rps26, Slc5a8, Tmem147, Bace1, Fam169b, Jup, Khdrbs3, Plcxd1, Pfdn5, Anapc13, Crtac1,
Tent5d, Psph, Sp4, Paqr6, Rtel1, Adgrg2, Pnpt1, Kirrel1, Anapc5, Ano6, Rassf3, Clip3, Ppa2, Smad5, Triobp, Cdh7, H2bc7, Cdc6, Bcl6, Clcn6, Ccdc88a, Arhgap4, Gskip, Sf3a3, Vwa3b,
Wee1, Hyal2, Gucd1, Rps27l, Paqr5, Pnkp, Hps5, Prpf19, Epha2, Map4, Cbfa2t3, Pik3r2, Ccdc159, Als2cl, 4930404H24Rik, Tsen15, L3mbtl1, Cant1, Mast3, Rprd2, Tsr1, Rubcn, L1cam, Cabin1, Gm9945,
Tsc2, Gdf7, Adh5, Brip1, Eif3b, Khdrbs2, Ephb6, Acp5, Mfsd12, Dop1a, Zc3h15, Gss, Tom1l2, Slc6a11, Degs1, Gm37240, Ift56, Apex1, Kcnh2, P4ha3, Erich2, Tufm, Prr3, Nr3c2, Foxq1,
Sgtb, Bnip1, Ncan, Spc24, Rprd1b, Gm10717, Tex15, Lrrc24, Trmt10c, 4930558K02Rik, Zfp687, Adamts10, Ckap4, Cers5, Cep76, Yaf2, Mtf1, Nqo2, Ndfip1, Ttll1, Ccng2, Nxn, Suv39h2, Brca2, Prss23,
AI854703, Ccdc51, Nipal2, Slc37a4, Fgf5, Tpmt, S100pbp, Cdiptos, Col25a1, Gng10, Gtf2ird2, H2ac22, Rassf4, Abcg3, Rpl18, Tmem208, Mtmr7, Zyg11a, Map3k5, Cabyr, Stard5, Ptpn21, Zdhhc9, Nol4l, Wdr59,
Hpgd, Madd, Zc3h7a, Bag6, Mmgt2, B3gat1, Ggh, Epo, Adat1, Tcta, Prm2, Irak4, Vps37a, Fam171a1, Pdzrn3, Cep57l1, Dtd2, Ndufaf2, Mccc1, Dnai2, Bcat2, Metrn, Kif20b, Tyro3, Rnf26,
Ntn5, Prr23a1, Nox4, Ccdc191, Prkag2, Rbbp4, Slc46a2, Mansc1, Rufy1, Elk4, Rmdn1, Phf8, Mad1l1, Rab5if, Ppp4r3b, Crlf2, Dsc3, Btg1, Arrdc4, Tsn, Atrip, Ttc33, Acrbp, Med1, Tbc1d2,
Fam131c, Ism2, Mast1, Kdelr2, Mtss2, Hnf1b, Zfyve21, Zbtb37, Lrrc7, Zfpm1, Slc29a4, Traf6, Aqp3, Vash2, Cask, Nkx2-4, Rab7, Ube2c, Dlx6, Chd9, Pdhb, S100a6, Tmem126a, Fgf9, Klf16,
Osbpl1a, Hist1h2ap, Dock9, Gm8281, Ubtd2, Sfxn4, Cdc25b, Erh, Yju2b, Mpp7, Prpsap1, Fam98c, Tmeff1, Chd2, Mical2, Aimp1, Cop1, Nudt2, Terf2, Inppl1, Tmem266, Parg, Rbp4, Ddx54, Zfp706,
Lias, Hap1, Atn1, Flot1, Mrps27, Ess2, Cilk1, Abhd10, Gbf1, Cyb561, Ddx56, Dync1i2, Drc8, Zfp961, Pstpip1, Map7d1, Ass1, Rnaseh2a, Ccr10, Usp19, Swsap1, Pdzd7, Zfp644, Kiaa0895, Lmln,
Ssmem1, Syn1, Fam120a, Mxd4, Trmt2b, Esyt3, Atosb, Cep44, Smcr8, Vps18, Tnip2, Arhgef40, Arl6ip6, Itga4, Zfp511, Edf1, Med18, Hsd17b8, Bmp1, Rhoc, Zfp105, Rbm43, Slc35h1, Psmb3, Ssbp1,
Ndor1, Pakap, Gabra4, Cstad, Swi5, Adgra2, Nans, Tob2, Atp5pd, Ccdc92, Bicc1, Myzap, Dmrta1, Stat5a, Pet117, Tk1, Cfap61, Lrba, Pdrg1, Utp15, Rasef, Fam178b, Psmd8, Pigq, Cfap119,
Klhl28, Irf3, Cipc, Snapc3, Dnajb5, Gm10722, Nt5dc3, Dnajb9, P2rx5, Rcor2, Tyw1, Tlk2, Slc23a2, Ribc1, Alkbh7, Papola, Tkt, Plcb3, Eapp, Rps10, Uqcrc1, Ybx3, Kctd17, Pold3, Zscan12,
Msh4, Flt3l, Gprin3, Bbip1, Syt14, Cntnap2, Arfgap3, Alkbh3, Ccdc28a, Zbtb33, Ubxn2a, Kcnd2, Rdx, Trap1, Zfp672, Nedd4l, Trim32, Tinf2, Ano4, Amh, Cxxc4, Srrm4, Wnt2b, Npas1, Paxx,
Iqcb1, Grm2, Tm9sf2, Gm20422, Acd, Pik3ca, Peli3, Abcb4, Limd2, Clns1a, Syt16, Glod4, Snx14, Nipal1, Lrrc42, Zdhhc18, Spef1, Tmem151a, F2r, Camta2, Dido1, M6pr, Ebf2, Mcts2, Thy1,
Asphd1, Safb2, Ankrd46, Ctdsp1, Acat3, Sde2, Entpd1, Speg, Morc2b, Crbn, Pus1, Pitx1, Zfp385c, Syngr2, Psma4, Grin2c, Kazn, Sesn1, Lmtk3, Ppie, Gtf2e2, Pi16, Kpna7, Zfp292, Iqch,
Umps, Mxra8, Hspb1, F5, Snrpa1, Tut4, Entrep2, Hnrnpk, Dbnl, Echs1, Dcp1a, Dact1, Camsap2, Hycc1, Mapk6, Cdc14a, Emg1, Ctnnbip1, Gabrg3, Ccnd3, Rplp2, Bcl6b, Cenpb, Tmsb4x, Ndufb11,
Anxa3, Pcyt2, Sema3f, Calm2, Hes1, Tsc22d4, Kcnma1, Dcaf15, Arap2, Pon3, Kctd18, Cplane2, Ascc2, Gdi2, Pgd, Ntf5, Clip1, Usp53, Ubqln4, Lrch4, Acat1, Ergic1, Ggn, Fam234a, Pcdh7,
Ddx39b, Pwwp3b, Catspere2, Dzip1, Ip6k2, Fzr1, Eif2d, Appl1, Actr10, Fam162a, Cdh1, Eftud2, Mast4, Xpnpep3, P3r3urf, Mypop, Gmpr2, Nbeal2, Sltm, Itga7, Cep63, Zfp322a, Zfp365, Crispld2, Gsta4,
Csnk1d, Tbc1d31, Efhc1, Sc5d, Acadsb, Mrm2, Mis12, Mettl6, Cct5, Zfp36l2, Stard6, Ap5b1, Rgs20, Hccs, Bcl3, Dele1, Slirp, Myd88, Fam184a, Txn2, Suco, Acss2, Prkcd, Cep85, Gm20479,
Grm8, Fbxl5, Usp45, Prox1, Zfp28, Sema4g, Diaph3, Arf3, Pgap3, Ccdc30, Thsd4, Rassf1, Tph1, Atp12a, Immp2l, Dctn6, Vps28, Tax1bp1, Agbl3, Foxj2, Gxylt1, Eef1akmt2, Klhl26, Crb2, Pid1,
Slc8b1, Mindy1, Atp6v0a2, Shcbp1, Scarf2, Efnb2, Lrrfip2, Iqsec1, Gas2l1, Rhoq, Hspa14, Insl3, Crip1, Gng8, Trhde, Wasf1, Ptk7, Galnt14, Cwc22, Pla2g7, Wdr90, Gcnt2, Neurl1a, Thtpa, Ubxn8,
H2ac20, Tmem39b, Appl2, Dnah10, Fgf10, Cers2, Eif3i, Hilpda, Ptbp1, Cplx1, Dusp4, Cdca3, Sp9, Scfd1

Transcription factor: Ncaph2 (non-SMC condensin II complex, subunit H2)
